Organism: Homo sapiens
Source: ChEA3 tissue library, hematopoietic
Content: genes co-expressed with the factor in samples of this tissue

Co-expressed genes (300):
OTX2, DUSP9, SOX2, C2CD4C, GPC3, SOX14, HOXC13, EMILIN3, POU5F1, NKX6-1, EEF1A2, SOX21, KIF1A, NKX2-2, PALM3, COL2A1, GABRA5, KCNS3, SMIM10L2A, CAMSAP3, PEG10, ART5, GPC4, TMEM59L, LINGO1,
NALF2, SYPL2, GSTM3P1, GPRC5B, RP11-472G23.3, SH2D5, GOLGA2P7, C1QL4, FAM131C, GNG13, SHISA3, RP11-178C3.8, VAX2, CRYBB3, PTPRU, ELOVL2, PRIMA1, SALL3, KCNJ4, C1QL1, DAZL, RP11-746P2.3, SMTNL2, HOXD13, LHX2,
RP11-713C19.1, SLC7A3, CCNO, ASPNAT, CNN2P12, FA2H, TMEM54, RP11-182J1.11, RPL4, PACSIN3, SAPCD2, EFNA2, FEZF1, HS6ST2, BHLHA9, COL26A1, SLC26A10P, RP11-5P18.10, EFNB1, KISS1R, PRSS3P4, HOXD12, VWA1, SCARF2, UCHL1,
DPYSL5, TUBB2B, POU3F2, BRSK2, LGI2, CBS, RPRM, IRS4, CD276, PKM, B4GALNT4, JAG2, ADAM11, PLAAT1, TRIM9, EN2, KLHL25, KLHL17, FOXA1, RIMS4, EPOP, TOMM40, FZD9, IL9, NKX3-2,
LGR4, PPP4R4, FOXD3, CDX2, PFN2, MDK, ALX1, LMNB2, CDS1, MYO10, LPCAT1, FBXO2, ELOVL4, RP11-573D15.1, KLRG2, IRX2-DT, DAB2IP, WNK2, FTH1P19, SLC4A11, HOXA13, CERS1, AC009133.23, RP11-364B14.3, RP1-169P22.2,
TUBA1C, KB-1269D1.8, SMARCA1, ZBTB45P2, PLK1, CENPVL3, TLX1, COL4A6, PGRMC1, RP11-152F13.10, AEN, FHOD3, HSPA12A, UBE2S, FOXN4, ARHGAP36, PSAT1, HSD11B2, DLX5, B4GALNT1, HS3ST6, PRSS12, B4GALNT3, HSPA8, SOX8,
RP11-58O3.1, GBX2, DPYSL4, CEP170B, CELSR2, RCOR2, CTXN1, SPINDOC, PRSS35, ARHGEF16, CLDN3, MARCKSL1, VPS37D, HOXD4, ZNF536, KLC2, CBARP, SOWAHA, KIRREL2, AC007325.2, TBCD, KCTD8, DBN1, SENP3, FGF4,
SCRN1, PDPN, ATOH1, CACNA2D2, ARHGEF25, SLC6A8, PGK1, ASIC1, ZNF664, SYT6, RP11-272J7.6, EIF5A, EIF4G1, ABCG4, RAC3, PSMD3, FNDC4, CTB-50L17.10, STIP1, NSMF, MARK1, ATP6V0E2, PCDHB5, CDO1, FKBP4,
UBA1, CLUH, POU3F1, SSRP1, TEX13B, MYC, WSCD1, PTPRF, RP11-248B24.5, NOC2L, UBE2SP1, IGFBPL1, ABCA3, GDI1, CCKBR, NLGN2, PTMS, KLK14, OTOS, DAG1, EIF4A1, ARHGAP39, IQCJ-SCHIP1, DHFR, RP11-328P23.2,
CDK16, TBC1D16, NONO, RANGAP1, CARM1, OLFM2, LSR, PPP1R1A, CKMT1A, LRRTM3, PRPS1, JPT2, RP11-323I15.3, WLS, ERICH5, PLCG1, MSI1, SLC7A5, NT5DC2, NUCLEOLIN, SMIM10L2B, OGDHL, SLC38A5, CKMT1B, C1QBP,
DMRTA2, EMD, PIANP, FOXM1, TUBB4B, SCRIB, SRRM3, SLC39A14, NRARP, PDZD4, MAPK4, RP11-216L13.21, PRR36, PERM1, H2AX, WDR5, OR2F1, DLX4, U2AF2, SAE1, LBX1, KHSRP, UBL4A, SH3GL2, NACC1,
NXPH4, HSP90AA1, LSM4, FASN, FUS, KPNB1, PCBP4, VAV2, NUDT11, ICMT, LHB, FBLN1, NELL2, CMTM4, FIGNL2, FOXE1, KIF20A, PRPF19, ELAVL1, POU3F3, ANO4, ATP2A2, ITPR3, TRAP1, SH3PXD2B

Transcription factor: GBX1 (gastrulation brain homeobox 1)
